# nucleoside triphosphate biosynthetic process

Organism: Dictyostelium discoideum
Source: Gene Ontology annotations
Aspect: biological process
Evidence codes: IBA biological aspect of ancestor; IDA direct assay; ISS sequence or structural similarity

The chemical reactions and pathways resulting in the formation of a nucleoside triphosphate, a compound consisting of a nucleobase linked to a deoxyribose or ribose sugar esterified with triphosphate on the sugar.

Genes annotated directly (5):
- ndkC-1 (NDP kinase): involved in, IDA PMID:2161830; IBA
- ndkM (NDP kinase): acts upstream of or within, ISS PMID:2163458 | involved in, IBA
- ndkC-2 (NDP kinase): involved in, IDA PMID:2161830; IBA
- ndrJ (class II ribonucleoside reductase): acts upstream of or within, ISS PMID:16368684
- adkB (adenylate kinase): involved in, IBA

Further genes annotated to more specific terms (16):
- atp1
- atp5b (ATP synthase beta chain, mitochondrial)
- atp5C1 (ATP synthase gamma chain)
- atp5D (ATP synthase F1 delta)
- atp5e (ATP synthase epsilon chain, mitochondrial)
- atp5O (mitochondrial F1 complex ATP synthase, O subunit)
- atp6
- atp9
- ctps (CTP synthase)
- DDB_G0268360 (hypothetical protein)
- guaB (IMP dehydrogenase)
- snfA (AMP-activated protein kinase alpha subunit)
- udkA (uridine kinase)
- udkB (uridine kinase)
- udkC (adenylate cyclase domain-containing protein)
- udkD (adenylate cyclase domain-containing protein)

Identifier: GO:0009142
Synonyms: nucleoside triphosphate anabolism; nucleoside triphosphate biosynthesis; nucleoside triphosphate formation; nucleoside triphosphate synthesis
Parent terms: is a biosynthetic process; is a nucleoside triphosphate metabolic process
Child terms with annotated genes: GTP biosynthetic process (4); UTP biosynthetic process (3); CTP biosynthetic process (8); ATP biosynthetic process (10)
